Organism: Homo sapiens
Source: miEAA, NPInter mature

microRNAs (1):
hsa-miR-193b-3p

microRNA set: MRPL32
